SMAD4
Mus musculus, Enrichr library JASPAR PWM Mouse 2025

Set type: genes with a predicted binding motif of a transcription factor near the promoter
Resource: https://jaspar.elixir.no/

Genes (996):
Cela1, Mcee, Khdrbs3, Carmil2, Nkx2-3, Ctrl, Ear3, 2510039O18Rik, Pou2f3, Myh11, Ptgir, Ap1g2, Timm29, Lim2, Btbd2, Magea10, Btbd19, Oprl1, Grep1, Gbp4, Elavl2, Selenot, Mrpl40, Kantr, Or4c15,
Akt2, Dok4, Casp8ap2, Pcdhac2, Jrk, Sbno2, Ninj2, Pmpca, Cd27, Xrcc1, Tmem40, Hspb7, Cnih4, Kdm4a, Ahsp, Anxa3, Cldn7, Slc25a21, Snd1, Hdac9, Tbx6, Nvl, Slc25a38, Apol7a, Kcp,
Tex101, Trp53inp2, Krtap3-3, Rgs10, Kcna3, Pcnx4, Lclat1, Trim62, Cyp2w1, Paqr5, Spsb2, Ermard, Virma, Barx1, Naa25, Lrrc73, SLC22A9, Bcdin3d, Rpp25, Zbp1, Tubb2b, Alyref, Dusp28, CDK11A, Ifna7,
Il9, Tspoap1, Rdh11, OR2AJ1, Cds2, Il21r, Wdr18, Dzip3, Ddx18, Gcnt4, Zfp212, CYP2A7, Ndufb3, Gramd2a, Hdac6, ZNF395, Spns1, Ccdc106, Smad1, Nog, Or2at4, Drd5, Magohb, Ap3b1, SLFN12L,
CYP4F8, Gpr171, Slc6a6, Pltp, Gramd1b, Nolc1, Ubac1, Tmem243, Mgat5, Rrp1b, Atp5pb, Med11, Fbxw20, Ap1m1, Dsg1a, Pmaip1, Ltbp3, Or6b3, Arfgap3, Prss2, Ppp1r14d, Ms4a10, Nat8, Ocel1, Tmprss13,
Copg1, SMIM10L2B, Plod2, Sox10, Secisbp2, Kcnk16, DYNLT2, Ccm2, CLCA4, Rbms3, Heatr4, Noa1, Zbtb7a, Mrto4, Neurl1b, Capn15, Syce1, Paf1, Lpcat1, Zfp346, Sfr1, Rgs8, Ca4, Akr1b10, Pla2g2c,
Gucy1a2, Slc25a22, Adamtsl3, Ift57, A4galt, Timm50, Slc41a3, Dusp15, Gpr142, Aoc1, Cxxc5, Ak8, Ambra1, Ccr7, Sdhaf1, Tifab, TRIM6-TRIM34, Dync1li1, OR4X2, Dcaf12l2, Palm3, Gal3st3, Usp7, Syngr2, Hira,
Il12a, Pttg1ip, Tbk1, OR5P2, OR4A16, Glipr2, Dalrd3, Phox2a, Potefam1, Rbfox3, Rasgrf2, SLFN11, Ret, Zfp326, Prrg4, Serpine3, CLEC4C, Klhdc4, Upk3b, Stag2, Tlr9, Atp6v1a, Erfl, Bok, Commd6,
Fah, Mib2, Ndufb11, Trak2, Tmem45a, Urgcp, Klhl1, Trip13, Zswim7, Smim1, Hspa1b, Adss1, Trim17, Bcl3, Sugp2, Nup50, Ly6g6f, Qtrt1, Phf11, Lrrc30, Scn4a, Armc1, Cntn4, OR5H15, Mesp1,
Zic3, Nod1, Col1a1, Nlrp4e, Cdk20, Mbnl2, Tppp, Frmd4a, Prrt1, Ino80e, Zfp800, Gltp, Sh3d19, Zfp775, Bag3, Arid3c, Zmat2, MS4A6A, Pink1, Slc35f6, Or5b3, Mga, Lemd3, Tnfrsf13c, Rbm15,
Armcx2, Nsmce1, Eif4a3, Smarcal1, Taf7, Plpbp, Cdc42bpb, Fbxo8, Calml3, Gdf3, Dok3, Gtf3c2, Med17, Phlpp2, Rab34, Slc7a10, Cdhr5, Aldh1a1, Stbd1, HLA-DRA, CIST1, Nanog, Cyp26b1, Chst14, Henmt1,
Wdr38, Stradb, Heatr5b, UGT1A3, Lsm4, Cd209a, Kctd18, REG1A, Mrpl39, Ltb, Dennd4a, Cstf1, CLDN34, Pcdh15, Mdfi, H4C15, Ppa1, Srebf1, Rph3al, Pitpnb, Nrip3, Serpine2, Krt27, Or5m3, Dnase1l2,
Ifi35, Cyp4f18, Srsf3, Grin3b, Exo5, Eif3b, Drc3, Lypd6, Msantd5, Nppa, Fbxo25, Npff, Clcn6, Gpr33, Cx3cr1, Sycp3, Sac3d1, Mybl2, Tmem176a, App, Agtr1a, Enpp7, Nppb, P2rx7, Tnnt3,
Kat7, Slc37a4, Ccdc88b, Kcnmb3, Tmem222, Syvn1, ZNF429, OR14C36, Trmt2b, Prop1, Chmp1a, Gapdh, Myo15b, Gsc2, Rab9, Saraf, Ang, Orai3, Prss33, SFTPA2, VN1R5, Ces1g, Chp2, Elmo3, Mon1a,
Tmem95, Cd9, DEFB129, Sh3bp4, Slc8b1, SERPINA3, Rgs1, Gdf5, Satl1, Diaph2, Rsrp1, Kpna4, Slc22a5, Faap20, Clec4n, Cbfb, Snx4, Rps27l, Soat1, Tgfbr2, Rgs19, Tmem144, Mvb12a, Alk, Gnai2,
Hsd17b4, Slc46a2, Mep1b, Crisp3, Nkain3, Nlrx1, Fabp6, Ablim3, R3hdm4, Eno2, Elane, Rint1, Klhl35, Vps54, Fam131c, Oas1b, Corin, Rnf17, Mipep, LY6S, ZNF34, Ttc19, Prpf40b, ISY1-RAB43, Chst15,
Cdadc1, Ap2a2, Klc3, Zfp768, Or52b4, Tmem270, Adcy8, Pcgf3, Cd200r1, Plcb3, Rab11fip3, Ranbp2, Myo18a, Lrwd1, Slc26a1, REG1B, Atxn7l3b, Spop, Nhs, Ikbkg, Nutm1, Spocd1, Hipk4, Slc16a3, Lmntd2,
Cep44, Nadk2, Rabep1, Tiparp, Cdc42bpg, Fate1, SPIN2B, Atp6ap2, Slc25a5, Itpkc, Col5a1, Cdon, Tlcd5, Ptpra, Litaf, Rps21, Trip6, Il36rn, Or2w3, Cracd, Samd10, Trdn, Zscan18, Epx, Ntrk2,
Vdac2, Arpc1b, Xbp1, OR56B4, Rnf225, Zfp524, Or5ar1, Slc10a7, Kynu, Kcnh4, Tsen54, Dmwd, Lrrc55, Stk16, Serpinb6a, Nicol1, Frat1, Or56a3, Usp49, Akirin1, Nodal, Rnf122, Hook2, Dvl2, Top1,
Bcl11b, Glb1l, Tcta, Kcna6, H2ac4, Unc45b, ZNF780A, Yipf2, Liph, Kif15, Syt6, Tbc1d10b, Lefty1, KRTAP4-3, Dpep2, Tnpo3, KHDC1L, Pdzd2, Tdp2, Gzmb, Dhx34, Trim43b, Ptf1a, Csta1, Sox15,
Lgals3, Efemp2, Alkbh4, Ctnnal1, KRTAP4-5, Arsk, Cd55, Dspp, Ptp4a3, Klk14, Vrk1, Gas6, Fbln1, Tmem94, Lrfn3, Ebf1, Sfrp4, Cep95, Ubr4, Clasrp, Fam81a, Ifit1bl2, Lingo2, Erc2, Ubap1,
Hjurp, Kif20b, Or4e1, Rexo2, Bcas1, Cfap70, Nudt18, Prpf38a, Vps51, Slc22a12, Adck5, Pank2, Fem1c, Glipr1l1, Wasf3, Ghdc, Snupn, Zfp865, Slc11a1, Eif1ax, Tff3, Rbm48, Bysl, ANXA8L1, Spam1,
Sh3gl2, SPATA31F1, Rapgef1, Lair1, Gpatch11, Mrgprx1, Fanca, Ccn4, Alad, Cd1d1, Slc37a2, Pde3b, Armc6, Rasal3, Grwd1, Srp54a, Txk, Zftraf1, Foxo1, Lcn2, Klhdc7a, Crmp1, Dnah6, TNFRSF10D, Stat5a,
Hdac2, Lipt1, Chadl, Hrh4, Or52r1, Or4s2, Prl, Chmp7, Stac3, Tubg2, Crhbp, Or8k3, Ddx39a, Hspb3, Jkamp, Gsn, Cpne7, Il33, Spock1, DHRS4L2, Il11ra1, FAM156A, Shisa7, Timm9, Fpr2,
Plagl2, Arl5c, B3gnt9, Ube2q2, OR10AG1, Pomp, Atp6v0d1, Acads, PRDM7, Spata31g1, Socs4, Prim1, PWWP4, Fbxo24, Or4k15, Hrh3, Il5, Bricd5, Dstn, Chmp5, Cryba2, Ttll8, Herpud2, Epha6, Zfp579,
SULT1A4, Gabrb2, Krt28, ZNF384, Ccng1, Atp13a2, ALPP, Pemt, Shisal2b, Bfar, Tubgcp3, Ate1, Zfp598, Tex11, Mfng, Ddx28, Colec11, Gldn, Or5v1, FAM47E-STBD1, Rrm1, SERPINB1, Ints1, TMEM191B, Rab29,
Spmip9, Entpd3, Ces5a, Phyhd1, Dhrs7, Prx, Zfp367, Htr1b, Larp7, Ikzf1, Mtr, Sh3tc2, Nemf, FCGR2C, Riox2, Slc6a12, Med20, Prap1, Gga2, Rcan2, Ddx17, Tex19.1, LILRB5, Krtap4-1, Syce3,
Nkx2-5, Pm20d1, Polr1d, Pofut1, FAM9B, Guca2b, Icam4, Syngap1, Pradc1, Rdh16, PRAMEF7, Zfp422, Anxa5, Eif3l, Macroh2a1, Slc44a4, Igsf10, Ttll7, Trmu, Itga7, Or2ag2, Sh3bgrl, Aldh3b2, Rpgrip1, Slc13a1,
Tmem178, Czib, Rnaseh1, Ccdc9b, Adora2b, Irf2bpl, Mroh1, Sirt5, Vps26a, Pkn2, Mageb6-ps, Ppfia4, Ip6k3, Fstl5, Eda2r, Sim1, Tpsb2, Slitrk2, Atg4c, Atpaf2, Paip2, S100a5, Clip3, CYP3A5, Dok1,
Ppp3ca, Slc25a15, Dera, Rbmxl1, Cwc22, Pinlyp, Tatdn2, Ormdl3, Ift70b, Tmem89, Ankrd23, Rpl38, Poc1b, Lpin1, Ptpdc1, TAS2R14, Trpm8, Supt7l, Frrs1, Stab1, SSX4B, Mrap, Inpp5f, Muc1, Cstb,
Egfr, H2al3, Shroom1, Fam3a, Cul5, Gask1b, Flot1, KRTAP10-11, Bag1, Piwil2, Ccdc90b, Atg12, Ackr2, Il18, Ptcd1, Klrc1, Avpr2, Atp2a1, Smim24, Acot9, Rab31, Lta4h, Pmp22, Dus2, C8g,
Lin52, HBE1, Or10g3, Mospd1, Ube2j2, Vps13c, Rab11a, Igfbp2, Leng8, Aqr, Efhd2, Klk1, Maob, Sec11a, Gprin1, Tmem9, Rcl1, Rora, Bambi, Slc25a16, Ptger4, Tubb4b, Mt4, Arrdc4, Drc11l,
Yipf3, Tgfbr3l, Scd1, Cdsn, Cpt1b, Coro2a, Fhad1, Clns1a, Ifne, Pycr1, Tnfaip6, Fat2, MIURF, Prim2, Gabbr1, Lonp2, Or1q1, Arhgap23, Atosa, Prkrip1, Aadacl4, Cfap54, Klhl7, Brd9, Ahcy,
Ccdc33, Cadps2, Nlrp9b, Nprl3, Tpgs1, Nkain1, Nectin1, Erln, Rrp8, Gpr37l1, LOC107987479, Elob, Slc27a3, Aup1, Rasd1, Ppp1r21, Pfn3, Cybrd1, Gabarap, Frmd6, DEFB135, Spib, Cep85, Lancl3, Xirp1,
Hspa12b, Pagr1a, Anxa4, Kiss1, Sirt6, TCL1B, Tirap, Hamp, Prps1l1, Dmrtb1, Ccdc191, Rhoh, Bnc2, Cd34, Gp1bb, Cd300c, Cpne1, Tectb, Rhoa, Jagn1, Rpl29, Pdzk1ip1, Tgfbr1, Sirpb1a, Polr1b,
Zfp128, Pcare, Gmppb, Sema4f, Or5an1, Nphp3, Lrch4, Eral1, Mefv, Gjc3, Sco2, Lonrf3, Selenbp1, Dnmt3b, Arhgef19, Smim18, Smim7, Necab2, Kctd11, Syt5, Ell2, OR2T5, S100a9, CT45A10, Rpia,
H2bc13, H2ac25, Supv3l1, Marchf6, Muc5ac, Ubac2, Ticam1, Mapk8ip2, Entr1, Ndufa2, Ubl4a, Mttp, Morn4, Clec10a, Krtap5-2, Proz, Nop53, Tomm22, Kcna4, Mixl1, Coasy, H1f8, Slc6a2, Map4k5, Dennd5b,
Hsd3b1, Sec14l2, CES2, LTO1, Hebp2, Birc7, Grm6, Or8d1, Cip2a, Fiz1, Itih2, Folr2, Supt6, Btg2, Tacr1, Cibar2, Triqk, Rasgrp2, Chrnb4, Slc2a4, Yipf5, Spcs3, Rwdd3, Ccdc185, Colec10,
Gas7, Tmem156, Polr3d, Ptbp1, Sult2a1, Psmb9, Ddx5, ZNF845, Lmo1, Rxra, Emc1, Tmem276, Trappc3, Prrx2, Cadm4, Ccdc74a, FAM236B, Aff2, Slc25a2, Kctd14, Cisd3, Dennd1c, Krt23, Insrr, Wnt5a,
Aldh6a1, Upk2, Sh2d3c, Mrps27, Gars1, Prelid1, Zfp667, Prtg, Capza1, Ngf, Neurog3, Pla2g12a, Rprd2, Eml2, C1qtnf5, Lox, Tbx4, Skic3, Fmnl3, Senp2, KIAA1143
